Organism: Arabidopsis thaliana
Source: miEAA, miRBase Seed family mature

microRNAs (1):
- ath-miR851-5p

microRNA set: CUCGGUU
